Organism: Homo sapiens
Source: Orphanet rare diseases and associated genes

Associated genes (1):
- RBM28 (RNA binding motif protein 28): disease-causing germline mutation(s) (loss of function), PMID:18439547

Disease: ANE syndrome
A rare, genetic, neuro-endocrino-cutaneous disorder characterized by highly variable degrees of alopecia, moderate to severe intellectual disability, progressive, late-onset motor deterioration and combined anterior pituitary hormone deficiency, manifesting with central hypogonadotropic hypogonadism, delayed or absent puberty, growth hormone deficiency (resulting in short stature), progressive central adrenal insufficiency and a hypoplastic anterior pituitary gland. Additional features include hypodontia, flexural reticulate hyperpigmentation, gynecomastia, microcephaly and kyphoscoliosis.
Identifier: ORPHA:157954
Parent terms: is a Genetic alopecia; is a Rare syndromic intellectual disability without multiple congenital anomalies/dysmorphic syndrome; is a Disease associated with non-acquired combined pituitary hormone deficiency; is a Rare disorder with multisystemic involvement and congenital hypogonadotropic hypogonadism; is a Alopecia
